Relations of Homo sapiens ZNF565 in curated interaction databases, through Pathway Commons

ZNF565 interacts with APP (IntAct) [PMID 31413325, 35914814]; CUL3 (BioGRID) [PMID 35563538]; DYNC1I2 (BioGRID) [PMID 28718761].